Gene class: Favorable prognostic genes in Lung Adenocarcinoma (TCGA)
Species: Homo sapiens
Database: Human Protein Atlas

Genes (458):
- ABAT: (potential, p 6.68e-5)
- ABCA8: (potential, p 3.58e-4)
- ACAP1: (potential, p 9.58e-4)
- ACCS: (potential, p 6.48e-4)
- ACHE: (potential, p 5.01e-4)
- ACOX2: (potential, p 1.52e-4)
- ACOXL: (validated, p 4.38e-4)
- ACSS1: (potential, p 3.01e-4)
- ADA2: (potential, p 2.80e-5)
- ADGRD1: (potential, p 3.40e-4)
- ADGRV1: (potential, p 3.34e-4)
- ADH1B: (potential, p 2.37e-4)
- AMT: (potential, p 9.19e-5)
- AMY1A: (potential, p 6.98e-5)
- ANGPT1: (potential, p 9.50e-4)
- ANKRD29: (potential, p 9.88e-4)
- ANKRD65: (potential, p 1.52e-5)
- ANKRD66: (potential, p 2.84e-4)
- ARHGAP15: (potential, p 2.69e-5)
- ARHGAP25: (potential, p 2.96e-4)
- ARHGAP30: (potential, p 3.61e-4)
- ARHGEF6: (potential, p 5.10e-5)
- ARRB1: (potential, p 3.34e-5)
- ARVCF: (potential, p 8.29e-4)
- ASAH1: (potential, p 7.29e-4)
- ATP13A4: (potential, p 6.70e-4)
- ATP8A1: (potential, p 1.65e-4)
- B3GALT2: (validated, p 1.12e-4)
- BAAT: (potential, p 4.67e-4)
- BCL2: (potential, p 1.56e-4)
- BEX4: (potential, p 2.34e-6)
- BEX5: (potential, p 2.99e-4)
- BMP5: (potential, p 4.67e-5)
- BTBD9: (potential, p 8.13e-4)
- BTG2: (potential, p 1.41e-4)
- BTK: (potential, p 1.03e-5)
- BTLA: (potential, p 4.16e-4)
- BTN2A2: (potential, p 4.40e-4)
- BTNL9 (butyrophilin like 9): (potential, p 6.50e-4)
- C11orf16: (potential, p 4.39e-4)
- C12orf76: (potential, p 3.30e-4)
- C16orf89: (potential, p 7.35e-4)
- C1QL2 (complement C1q like 2): (potential, p 9.44e-4)
- C1QTNF9B: (potential, p 4.82e-4)
- C3orf18: (potential, p 3.24e-4)
- C4BPA: (potential, p 2.16e-5)
- C7: (potential, p 5.59e-5)
- CACNA2D2: (potential, p 1.21e-4)
- CACNB1: (potential, p 2.23e-4)
- CAMK1D: (potential, p 8.61e-6)
- CAMKK1: (potential, p 5.83e-4)
- CAPN12: (potential, p 5.96e-5)
- CASS4 (Cas scaffold protein family member 4): (potential, p 1.64e-4)
- CASZ1: (potential, p 8.08e-4)
- CBFA2T3: (potential, p 9.92e-5)
- CCDC154: (potential, p 2.27e-4)
- CCR2: (potential, p 5.21e-6)
- CCR4: (potential, p 7.41e-4)
- CCR6 (C-C motif chemokine receptor 6): (potential, p 7.48e-4)
- CCR7: (potential, p 5.37e-4)
- CD164L2: (potential, p 1.61e-4)
- CD19: (potential, p 1.29e-4)
- CD1D: (potential, p 9.72e-5)
- CD200R1: (potential, p 6.71e-7)
- CD300LF: (potential, p 7.85e-4)
- CD302: (potential, p 3.69e-4)
- CD48: (potential, p 3.12e-4)
- CD5: (potential, p 9.43e-4)
- CD79B: (potential, p 2.91e-4)
- CDADC1: (potential, p 5.02e-4)
- CDH26: (potential, p 3.80e-5)
- CDKL2: (potential, p 1.29e-4)
- CEACAM21: (potential, p 8.29e-4)
- CEBPA: (potential, p 2.96e-4)
- CERS4: (potential, p 2.15e-7)
- CFAP221: (potential, p 8.92e-4)
- CFP: (potential, p 7.15e-4)
- CFTR: (potential, p 3.02e-4)
- CHIA: (potential, p 3.35e-4)
- CHRDL1: (potential, p 3.09e-4)
- CISH (cytokine inducible SH2 containing protein): (potential, p 3.92e-4)
- CKMT2: (potential, p 5.04e-4)
- CLDN2: (potential, p 6.58e-5)
- CLEC10A: (potential, p 3.24e-6)
- CLEC12A (C-type lectin domain family 12 member A): (potential, p 1.84e-4)
- CLEC4A: (potential, p 2.05e-4)
- CLIC6: (potential, p 4.85e-5)
- CNGA3: (potential, p 4.79e-4)
- COL4A3: (potential, p 6.59e-4)
- COLEC11: (potential, p 1.51e-4)
- COX4I2: (potential, p 2.71e-4)
- CPED1: (potential, p 2.90e-4)
- CR2: (potential, p 5.82e-5)
- CRTAC1: (potential, p 2.95e-4)
- CSF2: (potential, p 8.91e-4)
- CSF2RB: (potential, p 5.00e-4)
- CTF1: (potential, p 1.08e-4)
- CTSG: (potential, p 6.96e-4)
- CTSH: (potential, p 3.87e-4)
- CXCL17: (potential, p 3.44e-6)
- CXCR6 (C-X-C motif chemokine receptor 6): (potential, p 8.10e-4)
- CYP4B1: (potential, p 4.72e-5)
- DAAM2: (potential, p 2.95e-6)
- DAPK2: (potential, p 1.03e-6)
- DBP: (potential, p 6.84e-4)
- DIO1: (potential, p 3.86e-4)
- DMD: (potential, p 3.00e-4)
- DNALI1: (potential, p 3.17e-4)
- DNASE1L3: (potential, p 2.56e-6)
- DOK1: (potential, p 1.23e-4)
- DPEP2: (potential, p 3.35e-4)
- DRC12: (potential, p 9.77e-4)
- EEFSEC: (potential, p 1.44e-4)
- ELAPOR1: (potential, p 2.59e-4)
- ELF5 (E74 like ETS transcription factor 5): (potential, p 1.52e-4)
- ELMO1: (potential, p 6.71e-6)
- ENPP5: (potential, p 9.71e-4)
- ENTPD1: (potential, p 4.08e-4)
- ENTREP1: (potential, p 1.39e-5)
- EPB41L5: (potential, p 6.54e-4)
- EPHX1: (potential, p 5.52e-6)
- ERO1B: (validated, p 1.18e-4)
- ESYT3 (extended synaptotagmin 3): (potential, p 1.41e-4)
- EVA1A: (potential, p 4.08e-4)
- EXPH5: (potential, p 7.28e-4)
- FAAH: (potential, p 5.21e-4)
- FAM117A: (potential, p 7.36e-6)
- FAM174B (family with sequence similarity 174 member B): (potential, p 7.37e-4)
- FAM178B: (potential, p 1.93e-4)
- FAM78A (family with sequence similarity 78 member A): (potential, p 5.20e-4)
- FBP1: (potential, p 3.82e-4)
- FCER2: (potential, p 9.66e-4)
- FCGRT: (potential, p 9.33e-6)
- FCMR: (potential, p 8.47e-4)
- FCN1: (potential, p 8.48e-4)
- FCRL2: (potential, p 6.25e-4)
- FCRL6: (potential, p 2.31e-4)
- FCRLA: (potential, p 6.04e-4)
- FGF18: (potential, p 9.83e-4)
- FGL2: (potential, p 4.01e-4)
- FMO3 (flavin containing dimethylaniline monoxygenase 3): (potential, p 8.24e-4)
- FOLR2: (potential, p 6.27e-4)
- FRZB: (potential, p 5.76e-4)
- FUT1: (potential, p 4.13e-5)
- FXYD1 (FXYD domain containing ion transport regulator 1): (potential, p 5.04e-4)
- FYCO1: (potential, p 1.98e-4)
- GAB2: (potential, p 8.37e-4)
- GAB3: (potential, p 9.26e-5)
- GADD45G: (potential, p 6.73e-4)
- GAPT: (potential, p 9.05e-4)
- GDF10: (potential, p 2.93e-5)
- GFRA3: (potential, p 2.00e-4)
- GGT6 (gamma-glutamyltransferase 6): (potential, p 1.02e-4)
- GGTLC1: (potential, p 1.42e-4)
- GGTLC3: (potential, p 6.17e-4)
- GIMAP1: (potential, p 4.31e-4)
- GIMAP4: (potential, p 2.09e-4)
- GIMAP5: (potential, p 8.07e-4)
- GIMAP6: (potential, p 6.74e-5)
- GIMAP7: (potential, p 8.82e-6)
- GIMAP8 (GTPase, IMAP family member 8): (potential, p 1.41e-4)
- GNA14: (potential, p 6.93e-4)
- GNG7: (potential, p 3.60e-6)
- GNMT: (potential, p 1.56e-6)
- GPD1L (glycerol-3-phosphate dehydrogenase 1 like): (potential, p 4.98e-5)
- GPM6B: (potential, p 9.59e-4)
- GPR18: (potential, p 3.32e-4)
- GPR65: (potential, p 8.93e-4)
- GPR82: (potential, p 3.50e-5)
- GRAP2: (potential, p 6.13e-5)
- GSTM2: (potential, p 3.22e-5)
- GSTM5: (potential, p 9.88e-4)
- GUCY1A1: (potential, p 5.94e-4)
- HABP2: (potential, p 7.25e-8)
- HERPUD1: (potential, p 1.29e-4)
- HLA-DQB1: (potential, p 8.78e-4)
- HLF: (potential, p 2.03e-4)
- HPGDS: (potential, p 4.76e-4)
- HSD11B1L: (potential, p 5.89e-4)
- HTRA4: (potential, p 2.29e-4)
- IGFALS: (potential, p 1.90e-5)
- IGHV3-21: (potential, p 9.91e-4)
- IGKV1-8 (immunoglobulin kappa variable 1-8): (potential, p 2.97e-4)
- IKZF1: (potential, p 1.77e-4)
- IKZF3: (potential, p 8.07e-5)
- IKZF4: (potential, p 9.50e-4)
- IL16: (potential, p 1.04e-4)
- IL33 (interleukin 33): (potential, p 4.43e-4)
- INAFM2: (potential, p 1.90e-4)
- INMT: (potential, p 7.46e-4)
- INPP5B: (potential, p 8.55e-5)
- INPP5J: (potential, p 2.33e-5)
- IRAG2: (potential, p 4.55e-4)
- IRF8: (potential, p 2.23e-4)
- IRX2: (potential, p 1.57e-4)
- IRX5: (potential, p 1.12e-7)
- IRX6: (potential, p 5.29e-4)
- ITGA4: (potential, p 9.06e-4)
- ITK: (potential, p 5.83e-4)
- ITPRID1: (potential, p 6.97e-4)
- IVD (isovaleryl-CoA dehydrogenase): (potential, p 2.25e-4)
- JAML: (potential, p 6.64e-4)
- KAT2B: (potential, p 8.66e-4)
- KCNH2 (potassium voltage-gated channel subfamily H member 2): (potential, p 3.21e-4)
- KCNJ5 (potassium inwardly rectifying channel subfamily J member 5): (potential, p 4.92e-4)
- KCNK17: (potential, p 4.67e-5)
- KCNMA1: (potential, p 7.51e-4)
- KIAA0408: (potential, p 9.39e-4)
- KLF15: (validated, p 1.10e-4)
- KLHDC7A: (potential, p 3.20e-5)
- KLHDC9 (kelch domain containing 9): (potential, p 3.71e-4)
- KLHL6 (kelch like family member 6): (potential, p 3.80e-4)
- KLK11: (potential, p 2.12e-4)
- KLK12: (potential, p 6.55e-4)
- KLRG1: (potential, p 1.30e-5)
- KLRG2: (potential, p 5.17e-4)
- KNDC1: (potential, p 9.68e-4)
- KRABD1 (KRAB domain containing 1): (potential, p 1.98e-4)
- LDLRAD4: (potential, p 5.24e-4)
- LGR5: (potential, p 1.37e-4)
- LIFR: (potential, p 8.96e-4)
- LOXL3 (lysyl oxidase like 3): (potential, p 6.06e-5)
- LPAR6: (potential, p 2.44e-5)
- LPXN (leupaxin): (potential, p 3.74e-4)
- LRIG1: (potential, p 4.51e-4)
- LSAMP: (potential, p 7.97e-5)
- LY86: (potential, p 2.02e-4)
- LY9: (potential, p 1.86e-4)
- LYNX1: (potential, p 1.18e-5)
- MAEL: (potential, p 1.14e-4)
- MAGIX (MAGI family member, X-linked): (potential, p 8.91e-4)
- MAL: (potential, p 9.54e-4)
- MAP3K12: (potential, p 6.78e-5)
- MAPRE3 (microtubule associated protein RP/EB family member 3): (potential, p 3.66e-4)
- MBIP: (potential, p 2.09e-5)
- MCOLN2: (potential, p 2.47e-4)
- MECOM: (potential, p 6.61e-4)
- MEI1: (potential, p 7.97e-4)
- MFNG: (potential, p 3.92e-4)
- MGMT: (potential, p 1.07e-4)
- MIMS2: (potential, p 7.15e-4)
- MOCS1: (potential, p 7.29e-4)
- MPEG1: (potential, p 2.57e-4)
- MRC1: (potential, p 4.36e-4)
- MS4A1: (potential, p 1.29e-4)
- MS4A15: (potential, p 3.07e-4)
- MTURN: (potential, p 4.49e-5)
- MUC21: (potential, p 7.95e-4)
- MXRA7: (potential, p 3.55e-4)
- MYBPHL: (potential, p 3.38e-5)
- MYLIP (myosin regulatory light chain interacting protein): (potential, p 5.65e-5)
- MYO6: (potential, p 5.40e-4)
- MYOZ1: (potential, p 8.57e-5)
- N4BP2L2: (potential, p 3.58e-4)
- NAGS: (potential, p 6.90e-4)
- NBPF1: (potential, p 9.29e-4)
- NDNF: (potential, p 6.39e-4)
- NEDD4L: (potential, p 8.93e-4)
- NEIL1: (potential, p 1.48e-4)
- NINJ2: (potential, p 3.44e-6)
- NKD1: (potential, p 7.75e-4)
- NLRC3: (potential, p 7.21e-4)
- NPC2 (NPC intracellular cholesterol transporter 2): (potential, p 9.10e-4)
- NPIPA1 (nuclear pore complex interacting protein family member A1): (potential, p 1.87e-4)
- NR0B2 (nuclear receptor subfamily 0 group B member 2): (potential, p 8.20e-5)
- OCLN: (potential, p 2.01e-4)
- P2RX1: (potential, p 1.04e-4)
- P2RY12: (potential, p 1.84e-4)
- P2RY13: (potential, p 1.10e-4)
- P2RY14: (potential, p 3.07e-4)
- P2RY8: (potential, p 1.22e-4)
- PARP15 (poly(ADP-ribose) polymerase family member 15): (potential, p 8.42e-6)
- PARVG (parvin gamma): (potential, p 7.59e-4)
- PCP4L1: (potential, p 8.40e-6)
- PDE4B: (potential, p 5.48e-4)
- PDE6B: (potential, p 4.68e-4)
- PDK2: (potential, p 5.32e-4)
- PEBP1: (potential, p 6.13e-4)
- PGM5: (potential, p 7.63e-4)
- PGPEP1: (potential, p 3.15e-4)
- PIK3CG: (potential, p 9.44e-4)
- PIK3R1: (potential, p 2.08e-4)
- PINLYP (phospholipase A2 inhibitor and LY6/PLAUR domain containing): (potential, p 6.89e-4)
- PLCB2: (potential, p 1.62e-4)
- PLD4: (potential, p 4.42e-4)
- PLEKHB1: (potential, p 8.52e-7)
- PLEKHF1: (potential, p 1.54e-5)
- PNMA2: (potential, p 1.87e-4)
- PNMA8A: (potential, p 2.97e-4)
- PNPLA7: (potential, p 1.09e-5)
- PPFIBP2: (potential, p 5.32e-5)
- PPM1M (protein phosphatase, Mg2+/Mn2+ dependent 1M): (potential, p 5.82e-4)
- PPP1R13B: (potential, p 1.22e-5)
- PRKCB: (potential, p 4.40e-5)
- PRKCD: (potential, p 1.27e-4)
- PRRT3: (potential, p 5.33e-4)
- PSTPIP1: (potential, p 3.16e-4)
- PSTPIP2: (potential, p 6.09e-4)
- PTCH2: (potential, p 5.89e-4)
- PTGDS: (potential, p 1.14e-4)
- PTPRC: (potential, p 5.92e-5)
- PYHIN1 (pyrin and HIN domain family member 1): (potential, p 7.96e-5)
- RASGRP2: (potential, p 2.57e-4)
- RASL11A: (potential, p 2.24e-4)
- RASSF10: (potential, p 3.51e-4)
- RBP5: (potential, p 8.03e-4)
- RCAN2: (potential, p 2.65e-4)
- RCSD1: (potential, p 6.05e-5)
- RENBP: (potential, p 3.26e-4)
- RFXAP: (potential, p 8.39e-5)
- RGL4: (potential, p 6.22e-4)
- RGN (regucalcin): (potential, p 1.96e-5)
- RGS11: (potential, p 4.41e-4)
- RHEX: (potential, p 2.67e-5)
- RHOH: (potential, p 6.95e-4)
- RIC3 (RIC3 acetylcholine receptor chaperone): (potential, p 1.50e-4)
- RIMKLA: (potential, p 9.24e-4)
- RMDN2: (potential, p 9.16e-4)
- RNASE1: (potential, p 3.07e-4)
- RNF175 (ring finger protein 175): (potential, p 5.88e-4)
- ROM1: (potential, p 8.75e-4)
- RPS6KL1: (potential, p 1.73e-4)
- S1PR4: (potential, p 8.90e-4)
- SASH3: (potential, p 1.18e-4)
- SCIMP: (potential, p 2.33e-4)
- SCML4: (potential, p 1.85e-5)
- SCN4B: (potential, p 7.76e-4)
- SCNN1B: (potential, p 3.14e-4)
- SCPEP1: (potential, p 7.24e-4)
- SEC11C: (potential, p 8.92e-4)
- SELENBP1: (potential, p 4.52e-4)
- SELENOP: (potential, p 2.48e-5)
- SELENOW (selenoprotein W): (potential, p 6.03e-4)
- SEPTIN1: (potential, p 4.18e-4)
- SETDB2: (potential, p 7.41e-4)
- SFTPB: (potential, p 2.31e-4)
- SH3BP5: (potential, p 4.19e-4)
- SHISA2: (potential, p 1.74e-4)
- SIGLEC6: (potential, p 1.21e-4)
- SLAMF1: (potential, p 6.60e-6)
- SLC15A2: (potential, p 2.74e-4)
- SLC16A11: (potential, p 7.89e-4)
- SLC18A2: (potential, p 6.60e-5)
- SLC22A23: (potential, p 4.40e-4)
- SLC25A33: (potential, p 4.76e-4)
- SLC25A42: (potential, p 3.35e-4)
- SLC2A11: (potential, p 7.92e-5)
- SLC34A2: (potential, p 1.82e-4)
- SLC38A3: (potential, p 8.05e-4)
- SLC47A1: (potential, p 1.83e-8)
- SLC4A5: (potential, p 2.71e-5)
- SLC4A8: (potential, p 5.23e-4)
- SLC51B: (potential, p 5.87e-4)
- SLC52A1: (potential, p 1.33e-4)
- SLC60A1: (potential, p 4.16e-4)
- SLFNL1 (schlafen like 1): (potential, p 9.08e-4)
- SMAD9: (potential, p 2.36e-4)
- SMARCD3: (potential, p 5.62e-6)
- SMIM5: (potential, p 6.24e-4)
- SNAI3: (potential, p 6.68e-5)
- SNTB1: (potential, p 2.35e-4)
- SNX20: (potential, p 1.44e-4)
- SNX22: (potential, p 8.29e-5)
- SNX30: (potential, p 1.65e-4)
- SPATA6: (potential, p 5.65e-5)
- SPIB: (potential, p 2.45e-4)
- SPINK2: (potential, p 2.66e-4)
- SRPK3: (potential, p 3.13e-4)
- ST3GAL5 (ST3 beta-galactoside alpha-2,3-sialyltransferase 5): (potential, p 7.98e-4)
- STAP1: (potential, p 8.76e-5)
- STK32A: (potential, p 7.66e-4)
- STK33: (potential, p 5.51e-5)
- SULT1A1: (potential, p 2.96e-4)
- SULT1C2: (potential, p 4.03e-4)
- SYP: (potential, p 4.19e-4)
- SYT11: (potential, p 7.09e-4)
- SYT15B: (potential, p 3.47e-4)
- TAPT1: (potential, p 3.20e-4)
- TASL: (potential, p 1.64e-5)
- TBX4: (potential, p 7.43e-4)
- TCL1A: (potential, p 9.56e-4)
- TDRD10: (potential, p 2.26e-4)
- TENM1: (potential, p 9.49e-4)
- TENT5C (terminal nucleotidyltransferase 5C): (potential, p 4.84e-5)
- TESPA1: (potential, p 5.95e-5)
- THYN1 (thymocyte nuclear protein 1): (potential, p 3.90e-4)
- TIPE2: (potential, p 9.85e-4)
- TLR10: (potential, p 1.04e-4)
- TLR2: (potential, p 5.70e-4)
- TLR7: (potential, p 2.51e-4)
- TM6SF1: (potential, p 1.22e-4)
- TMEM108: (potential, p 7.23e-4)
- TMEM125: (potential, p 1.23e-6)
- TMEM130: (potential, p 3.43e-4)
- TMEM163: (validated, p 3.34e-4)
- TMEM273: (potential, p 1.07e-4)
- TMEM35A: (potential, p 3.60e-4)
- TMEM50B: (potential, p 2.79e-5)
- TMPRSS2: (potential, p 6.80e-4)
- TMT1A: (potential, p 1.90e-4)
- TNFRSF10C: (potential, p 1.25e-4)
- TNFRSF13B: (potential, p 7.34e-4)
- TNFRSF19: (potential, p 2.09e-4)
- TNNC2: (potential, p 9.13e-4)
- TOGARAM2: (potential, p 9.17e-4)
- TPSB2: (potential, p 2.96e-4)
- TRAF3IP3: (potential, p 7.52e-4)
- TRAV21: (potential, p 4.15e-4)
- TRAV23DV6: (potential, p 1.54e-4)
- TRAV3: (potential, p 1.88e-4)
- TRAV8-6: (potential, p 9.56e-4)
- TRAV9-2: (potential, p 2.36e-4)
- TRBJ1-3: (potential, p 1.67e-4)
- TRBV7-6: (potential, p 6.07e-4)
- TRDC: (potential, p 1.28e-4)
- TRMT10B: (potential, p 9.08e-4)
- TSNARE1: (potential, p 1.48e-5)
- TSPAN11: (potential, p 1.35e-4)
- TSPOAP1: (potential, p 7.47e-5)
- TTC39C: (potential, p 3.58e-4)
- TTLL10: (potential, p 7.02e-5)
- TTLL11 (tubulin tyrosine ligase like 11): (potential, p 6.49e-4)
- TXNDC5: (potential, p 8.07e-4)
- UBASH3A (ubiquitin associated and SH3 domain containing A): (potential, p 4.64e-4)
- UNC13B: (potential, p 3.07e-4)
- USP20: (potential, p 5.11e-4)
- USP4: (potential, p 3.03e-4)
- USP54: (potential, p 5.58e-5)
- VEGFD: (potential, p 3.04e-5)
- WDR91: (potential, p 9.73e-4)
- WNT11: (potential, p 2.33e-4)
- WWP2: (potential, p 9.22e-4)
- ZBTB18: (potential, p 3.02e-4)
- ZBTB4: (potential, p 2.19e-4)
- ZC3H12D: (potential, p 5.48e-6)
- ZDHHC11B: (potential, p 4.38e-4)
- ZFP3: (potential, p 3.85e-4)
- ZNF101: (potential, p 3.20e-4)
- ZNF14: (potential, p 8.30e-4)
- ZNF154: (potential, p 8.08e-4)
- ZNF248: (potential, p 2.39e-4)
- ZNF253 (zinc finger protein 253): (potential, p 1.77e-4)
- ZNF266: (potential, p 2.86e-4)
- ZNF43: (potential, p 2.85e-4)
- ZNF483: (potential, p 3.72e-4)
- ZNF502: (potential, p 5.65e-4)
- ZNF506: (potential, p 9.43e-4)
- ZNF552: (potential, p 4.23e-4)
- ZNF589: (potential, p 9.65e-4)
- ZNF596: (potential, p 8.01e-4)
- ZNF662: (potential, p 9.21e-4)
- ZNF682 (zinc finger protein 682): (potential, p 1.41e-5)
- ZNF708: (potential, p 2.61e-4)
- ZNF709: (potential, p 4.77e-8)
- ZNF737 (zinc finger protein 737): (potential, p 4.22e-4)
- ZNF750: (potential, p 5.51e-4)
- ZNF77 (zinc finger protein 77): (potential, p 2.71e-4)
- ZNF879: (potential, p 7.15e-5)
